# TL.app

Organism: Caenorhabditis elegans
Source: WormBase anatomy annotations

cell, which is the posterior descendent of TL.ap.

Genes expressed here (1):
- tlp-1 (Zinc finger protein tlp-1): WBPaper00005188

Identifier: WBbt:0007011
Parent terms: is a post-embryonic cell
